Macacine alphaherpesvirus 1 envelope glycoprotein B (gene: UL27)
Homo sapiens, Enrichr library Virus-Host PPI P-HIPSTer 2020

Set type: human proteins that interact, or are predicted to interact, with a virus or viral protein
Resource: http://phipster.org/

Genes (16):
AGA, ASRGL1, BRCA1, CTNNB1, GRB2, SFN, SRC, STAT1, STAT3, TASP1, YWHAB, YWHAE, YWHAG, YWHAH, YWHAQ, YWHAZ
